Organism: Caenorhabditis elegans
Source: WormBase phenotype annotations

Genes whose perturbation gives this phenotype (1):
- lam-1 (Laminin subunit beta-1): (allele) WB:WBVar00241583

Further genes annotated to more specific terms (1):
- lin-26 (Transcription factor lin-26)

Phenotype: accessory cell development variant
Any variation in the progression of an accessory cell over time, from initial commitment of the cell to a specific fate, to the fully functional differentiated cell compared to control. An accessory cell supports sensory neurons.
Identifier: WBPhenotype:0000942
Parent terms: is a nervous system development variant
Child terms with annotated genes: neuronal sheath cell development variant (1); socket cell development variant (1)
